# ZNF777 (zinc finger protein 777)

Organism: Homo sapiens
Source: ChEA3 tissue library, pancreas
Content: genes co-expressed with the factor in samples of this tissue

Co-expressed genes (300):
SETD1A, CIZ1, SART1, ZNF628, GSK3A, GMEB2, ZNF574, PRPF6, SH3GL1, KLF16, GATAD2A, GIT1, CHERP, DDX54, RAB35, RNF40, AP5B1, RAVER1, PCIF1, PKN1, STRN4, CNPPD1, NELFB, VAC14, WIZ,
SCYL1, ZBTB45, PTBP1, SGTA, HPS6, C19orf47, RELA, RBM42, CENPB, RAB1B, SCAF1, ZNF319, E2F4, BAG6, AXIN1, PPP6R1, CAPNS1, MAF1, GTF2F1, SPINDOC, IRF2BP1, EEFSEC, SP2, KLC2, HGH1,
FBRS, ZNF598, USP19, TRAF7, ADRM1, PACS1, THAP4, TMEM250, PRPF19, BRPF1, FIZ1, RAB11FIP5, MAP7D1, ARHGDIA, HNRNPUL1, MEPCE, TAB1, ZNF282, EHD1, ZNF865, TBC1D10B, DNAJC5, ZNF687, GTPBP1, ZNF212,
RPS6KA4, CRTC2, R3HDM4, SAMD1, INTS15, PTPN23, RPUSD1, ZNF787, PEX14, ELL, ITPK1, EIF3C, TSPAN17, MAP1S, PSMD3, UPF1, CHMP1A, ZYX, ZNF213, GRINA, ATAD3A, MEN1, CLPTM1, SF3B4, TLNRD1,
AKT1S1, PRKCSH, RAPGEF1, MEF2D, VARS1, NCLN, CHMP4B, ZDHHC18, SF3A2, ZER1, RIPOR1, ZNF408, GLIS2, PPAN-P2RY11, RALY, MED26, SNX8, CCDC97, ATG9A, ZSWIM9, PIK3R2, TFE3, TMEM201, ZNF358, FLOT2,
SMARCD1, MAML1, NOC4L, BCL9L, ZNF672, KHSRP, CDC42EP2, AC112497.1, SF3B2, FBXL14, CTU2, GPR137, XAB2, GUCD1, GNB2, LSM14B, INTS5, NR1H2, MARK2, BAP1, CIC, HK1, FPGS, C11orf68, PPP5C,
HIRA, TMEM129, RNF187, ZNF768, PPRC1, ABHD8, SKI, ARAF, REPIN1, ORAI1, GGN, RP11-603B24.2, TBC1D25, MGAT4B, ZDHHC5, IRAK1, CCDC71, DHX38, SMPD4, SLC27A4, SH3BP5L, GJD3, ARL8A, CLSTN1, RPL8,
SRRT, TPRN, WDR24, PSKH1, ARMC6, ASB13, RUSC2, ZMYND19, PXDC1, BOK, PEX10, NLRX1, BORCS8-MEF2B, SF3A1, FLII, PI4K2A, UBXN6, BCL2L1, PYGO2, KAT5, TOMM40, AP2A1, CLN6, REXO1, TPD52L2,
BCAR1, TRIM28, TESK1, ZBTB42, ERF, RNF220, MED16, PSMF1, MLLT1, RHOG, DGCR2, BOP1, TAF4, TBL3, SF1, RP11-343C2.11, ELF4, OSGIN1, ELK1, TNIP2, GRK6, KEAP1, CHPF2, B4GALT2, TIGD5,
PHC2, FUS, TRIM26, AP1B1, ARHGAP39, TMEM222, SHB, TADA2B, TPRA1, MAP3K11, IP6K1, SYDE1, PELP1, PROSER2, ZC3H18, MARVELD1, MCM5, DHX37, EDC4, CTU1, TUBB4B, MICALL1, AKT1, DHX30, CLUH,
POM121, MAZ, ZNF592, ZNF512B, CNOT3, RPTOR, CASKIN2, PEA15, SGSH, WWP2, TRMT61A, TWF2, CPTP, AC012358.4, DVL2, MARK4, CCAR2, TEAD4, CCDC102A, TAF6, PPP1R14B, SLC35C1, ZNF384, HSF1, U2AF2,
CHST14, RFX1, DNAJB12, SMG5, POR, TMEM184B, SELENON, KCTD17, TRIM8, SETD1B, MAPKAPK3, THOP1, PES1, HDGF, TSSK6, LRRC20, SLC25A10, TBC1D9B, HNRNPL, SUV39H1, TRIP6, KIAA2013, PRCC, NCAPH2, PLEKHM2
